Organism: Homo sapiens
Source: Human Phenotype Ontology gene annotations

Genes with this phenotype in their diseases (8):
- FCGR3A (Fc gamma receptor IIIa): autosomal recessive primary immunodeficiency with defective spontaneous natural killer cell cytotoxicity (OMIM:615707, 1/1)
- FLT3LG (fms related receptor tyrosine kinase 3 ligand): immunodeficiency 125 (OMIM:620926, 1/1)
- ICOSLG (inducible T cell costimulator ligand): immunodeficiency 119 (OMIM:620825, 1/1)
- MAN2B2 (mannosidase alpha class 2B member 2): Congenital disorder of glycosylation, type 1EE (OMIM:621140, 1/1)
- NFKB2 (nuclear factor kappa B subunit 2): immunodeficiency, common variable, 10 (OMIM:615577, 3/4)
- POLD1 (DNA polymerase delta 1, catalytic subunit): immunodeficiency 120 (OMIM:620836, 3/4)
- REL (REL proto-oncogene, NF-kB subunit): immunodeficiency 92 (OMIM:619652, 1/1)
- TPP2 (tripeptidyl peptidase 2): immunodeficiency 78 with autoimmunity and developmental delay (OMIM:619220, 1/4)

Phenotype: Recurrent oral herpes
Recurrent episodes of oral herpes, typically characterized by blisters or ulcers on the gums, lips and/or tongue caused by herpes virus.
Identifier: HP:0410028
Synonyms: Recurrent herpes labialis
Parent terms: is a Recurrent herpes
